# PMC6547541-13059 2019 1713 MOESM2 ESM.xlsx-Betw UP-Unnamed 28

Organism: Homo sapiens
Source: Enrichr library Rummagene signatures
Set type: gene sets mined from supplementary tables of open-access papers
Resource: https://rummagene.com/

Labelled up (63):
TIMM13, RPS6KA5, TNFSF13, MAPK12, SNAI2, YBX1, HAX1, PHF1, VWC2L, VEGFB, RPS14, POMC, PSMB5, SGK3, NME2P1, NR0B1, PHB2, PRKG1, HYAL2, USP2, EAPP, SERPINE2, TCEAL1, C8orf44-SGK3, SUSD4,
KCNMA1, SF3B4, SLIT3, MRPL14, RPL31, VARS1, POLR2I, RPL26L1, NCK2, TAF9, SLIRP, RAB26, PRDM1, MAPRE3, GDF15, FZD8, TRIM6, NKX2-2, INS, PSME1, RPL26, TMC4, RORB, NME2, PFN1,
PEX14, RHOD, NFASC, NME1-NME2, ZNF385A, PSMD4, TCF7, HSF4, RUNX1T1, PIN1, NUP93, ZFP36L2, RGMA

Study: PMC6547541
